Organism: Xenopus tropicalis
Source: Gene Ontology annotations
Aspect: biological process
Evidence codes: IBA biological aspect of ancestor

Genes annotated directly (3):
- anapc1 (anaphase promoting complex subunit 1): involved in, IBA
- anapc2 (anaphase promoting complex subunit 2): involved in, IBA
- cdc27 (cell division cycle 27): involved in, IBA

GO term: metaphase/anaphase transition of mitotic cell cycle
The cell cycle process in which a cell progresses from metaphase to anaphase during mitosis, triggered by the activation of the anaphase promoting complex by Cdc20/Sleepy homolog which results in the degradation of Securin.
Identifier: GO:0007091
Synonyms: metaphase/anaphase transition by anaphase-promoting complex-dependent proteasomal ubiquitin-dependent protein catabolic process; mitotic metaphase/anaphase transition
Parent terms: is a mitotic cell cycle phase transition; is a metaphase/anaphase transition of cell cycle
